# GO0043249 erythrocyte maturation

Organism: Homo sapiens
Source: miEAA, miRWalk GO mature

microRNAs (17):
hsa-miR-1-3p, hsa-miR-1226-3p, hsa-miR-1229-3p, hsa-miR-124-3p, hsa-miR-17-5p, hsa-miR-197-3p, hsa-miR-21-5p, hsa-miR-221-3p, hsa-miR-26b-5p, hsa-miR-30c-5p, hsa-miR-324-3p, hsa-miR-335-5p, hsa-miR-455-3p, hsa-miR-484, hsa-miR-519a-3p, hsa-miR-92a-3p, hsa-miR-92b-3p
